Gene list: RNF7
Species: Homo sapiens
Database: Harmonizome dataset Pathway Commons Protein-Protein Interactions
Description: ring finger protein 7. The protein encoded by this gene is a highly conserved ring finger protein. It is an essential subunit of SKP1-cullin/CDC53-F box protein ubiquitin ligases, which are a part of the protein degradation machinery important for cell cycle progression and signal transduction. This protein interacts with, and is a substrate of, casein kinase II (CSNK2A1/CKII). The phosphorylation of this protein by CSNK2A1 has been shown to promote the degradation of IkappaBalpha (CHUK/IKK-alpha/IKBKA) and p27Kip1(CDKN1B). Alternatively spliced transcript variants encoding distinct isoforms have been reported. [provided by RefSeq, Jul 2008] (NCBI Entrez Gene Database, 9616)
Link: http://www.ncbi.nlm.nih.gov/gene/9616
Set type: interacting protein
Association: protein-protein associations from low-throughput or high-throughput protein-protein interaction data
Measurement: association by data aggregation

Genes (74):
AKAP8L, AMBRA1, ASB1, ASB10, ASB12, ASB13, ASB2, ASB4, ASB6, ASB7, BAG6, BTRC, CASP7, CBFB, CDC34, CHFR, CLEC4G, CSNK2A1, CSNK2B, CUL1, CUL2, CUL4A, CUL5, CYCS, DCAF11,
DNAJB2, DNAJC7, ELOB, ELOC, GEM, GET4, GLMN, GPS2, HDAC3, HUWE1, IKBKG, ITM2C, MAGED1, MAPK6, MAX, MKRN3, MNAT1, MYC, NCOR1, NEDD4, NEDD4L, NFKBIA, NOS2, PLA2G15, PSME3,
RAB40C, SKP2, SOCS2, SOCS3, SPSB1, SPSB2, SPSB4, SQSTM1, STUB1, TAF1, TBL1XR1, TRIM46, TRIM8, UBA1, UBC, UBE2D1, UBE2D2, UBE2D4, UBE2F, UBE2Q1, UBL4A, UBR2, VCP, VHL
